# francisella

Organism: Homo sapiens
Source: Harmonizome dataset GeneRIF Biological Term Annotations
Set type: biological term
Association: gene-biological term associations from literature-supported statements describing functions of genes
Measurement: association by literature curation

Genes (18):
AIM2, GRB2, LAMP1, SLC1A5, IL1B, CR1, IL12B, NLRP3, MEFV, SOS2, DEFB4A, PRKCA, CST9, PRKCB, DEFB1, DEFB103B, FOXP3, NUCLEOLIN
